GO term: regulation of cardiac muscle cell action potential involved in regulation of contraction
Species: Macaca mulatta
Database: Gene Ontology annotations
Description: Any process that modulates the frequency, rate or extent of action potential creation, propagation or termination in a cardiac muscle cell contributing to the regulation of its contraction.
Identifier: GO:0098909
Parent terms: is a regulation of cardiac muscle cell action potential; part of regulation of cardiac muscle cell contraction
Aspect: biological process
Evidence codes: IEA electronic annotation

Genes annotated directly: involved in, IEA (4):
AKAP9, CAV3, HCN4, RANGRF
